gland development
Xenopus tropicalis, Gene Ontology annotations

The process whose specific outcome is the progression of a gland over time, from its formation to the mature structure. A gland is an organ specialised for secretion.

Identifier: GO:0048732
Parent terms: is a animal organ development
Child terms with annotated genes: liver development (9); pituitary gland development (1); adrenal gland development (1); hatching gland development (2)
Aspect: biological process
Evidence codes: IEA electronic annotation; ISS sequence or structural similarity

Genes annotated directly (2):
- insm1 (insulinoma associated 1): acts upstream of or within, ISS
- tcf21 (transcription factor 21): acts upstream of or within, ISS

Genes annotated directly: acts upstream of or within, IEA (4):
erbb4, hspg2, lama5, notch3

Further genes annotated to more specific terms (13):
- pax3 (paired box 3)
- pck2 (phosphoenolpyruvate carboxykinase 2 (mitochondrial))
- hnf1a (HNF1 homeobox A)
- hhex (hematopoietically expressed homeobox)
- hnf1b (HNF1 homeobox B)
- gfer (growth factor, augmenter of liver regeneration)
- prkcsh (PRKCSH beta subunit of glucosidase II)
- nr0b1 (nuclear receptor subfamily 0 group B member 1)
- hesx1 (HESX homeobox 1)
- pax7 (paired box 7)
- met (MET proto-oncogene, receptor tyrosine kinase)
- prox1 (prospero homeobox 1)
- pck1 (phosphoenolpyruvate carboxykinase 1)
